M.dlpaa
Caenorhabditis elegans, WormBase anatomy annotations

post-embryonic cell of pedigree M.dlpaa, only present in male.

Identifier: WBbt:0007166
Parent terms: is a post-embryonic cell; is a male sex myoblast

Genes expressed here (5):
- cye-1 (G1/S-specific cyclin-E): WBPaper00005708
- egl-15 (Myoblast growth factor receptor egl-15;receptor protein-tyrosine kinase): WBPaper00024207
- dig-1 (Mesocentin): WBPaper00028377
- unc-73 (CRAL-TRIO domain-containing protein;DH domain-containing protein;Rho guanine nucleotide exchange factor 26;Triple functional domain protein): WBPaper00003027
- ceh-34 (Homeobox protein ceh-34): WBPaper00033137
